Defective B4GALT1 causes B4GALT1-CDG (CDG-2d)
Homo sapiens, Harmonizome dataset Reactome Pathways 2014

Link: http://www.reactome.org/PathwayBrowser/#/R-HSA-3656244
Set type: pathway

Genes (121):
ABCC5, ACAN, AGRN, ARSB, B3GALT6, B3GAT1, B3GAT2, B3GAT3, B3GNT1, B3GNT2, B3GNT3, B3GNT4, B3GNT7, B4GALT1, B4GALT2, B4GALT3, B4GALT4, B4GALT5, B4GALT6, B4GALT7, BCAN, BGN, CD44, CHP1, CHPF,
CHPF2, CHST1, CHST11, CHST12, CHST13, CHST14, CHST15, CHST2, CHST3, CHST5, CHST6, CHST7, CHST9, CHSY1, CHSY3, CSGALNACT1, CSGALNACT2, CSPG4, CSPG5, DCN, DSE, DSEL, EXT1, EXT2, FMOD,
GLB1, GLB1L, GLCE, GNS, GPC1, GPC2, GPC3, GPC4, GPC5, GPC6, GUSB, GXYLT1, GXYLT2, HAS1, HAS2, HAS3, HEXA, HEXB, HMMR, HPSE, HPSE2, HS2ST1, HS3ST1, HS3ST2, HS3ST3A1,
HS3ST3B1, HS3ST4, HS3ST5, HS3ST6, HS6ST1, HS6ST2, HS6ST3, HSPG2, HYAL1, HYAL2, HYAL3, IDS, IDUA, KERA, LUM, LYVE1, NAGLU, NCAN, NDST1, NDST2, NDST3, NDST4, OGN, OMD, PAPSS1,
PAPSS2, PRELP, SDC1, SDC2, SDC3, SDC4, SGSH, SLC26A1, SLC26A2, SLC35B2, SLC35B3, SLC35D2, SLC9A1, ST3GAL1, ST3GAL2, ST3GAL3, ST3GAL4, ST3GAL6, STAB2, UST, VCAN
